Organism: Mus musculus
Source: Enrichr library MGI Mammalian Phenotype Level 4 2024
Set type: genes associated with a phenotype
Resource: http://www.informatics.jax.org/

Genes (11):
Aurka, B3gat3, Fasn, Gtf3c1, Ints1, Kat5, Kif11, Nsmce2, Sf3a1, Taf6, Wapl

Set: Embryonic Lethality Before Implantation MP:0006204
